Gene list: PMC4557935-pone.0137461.s002.xlsx-Targets Of Up-Regulated miRNAs-Unnamed 6
Species: Homo sapiens
Database: Enrichr library Rummagene signatures
Study: PMC4557935
Set type: gene sets mined from supplementary tables of open-access papers
Resource: https://rummagene.com/

Labelled up (13):
- YWHAG (tyrosine 3-monooxygenase/tryptophan 5-monooxygenase activation protein gamma)
- ATP1B1 (ATPase Na+/K+ transporting subunit beta 1)
- GNAI2 (G protein subunit alpha i2)
- FOS (Fos proto-oncogene, AP-1 transcription factor subunit)
- VAPB (VAMP associated protein B and C)
- MAPK6 (mitogen-activated protein kinase 6)
- PPP3R1 (protein phosphatase 3 regulatory subunit B, alpha)
- NDFIP1 (Nedd4 family interacting protein 1)
- CDKN1B (cyclin dependent kinase inhibitor 1B)
- NAP1L1 (nucleosome assembly protein 1 like 1)
- TLE3 (TLE family member 3, transcriptional corepressor)
- ARF4 (ARF GTPase 4)
- TSC22D3 (TSC22 domain family member 3)
